regulation of nucleotide-binding domain, leucine rich repeat containing receptor signaling pathway
Homo sapiens, Gene Ontology annotations

Any process that modulates the frequency, rate, or extent of a nucleotide-binding domain, leucine rich repeat containing receptor signaling pathway (NLR) pathway.

Identifier: GO:0070424
Parent terms: is a regulation of cytoplasmic pattern recognition receptor signaling pathway
Regulates: regulates nucleotide-binding domain, leucine rich repeat containing receptor signaling pathway
Child terms with annotated genes: negative regulation of nucleotide-binding domain, leucine rich repeat containing receptor signaling pathway (4); positive regulation of nucleotide-binding domain, leucine rich repeat containing receptor signaling pathway (6); regulation of nucleotide-binding oligomerization domain containing 1 signaling pathway (3); regulation of nucleotide-binding oligomerization domain containing 2 signaling pathway (9)
Aspect: biological process
Evidence codes: IEA electronic annotation; ISS sequence or structural similarity; TAS traceable author statement

Genes annotated directly (5):
- XIAP (X-linked inhibitor of apoptosis): involved in, TAS PMID:20888210
- BIRC3 (baculoviral IAP repeat containing 3): involved in, TAS PMID:20888210; IEA
- SLC15A2 (solute carrier family 15 member 2): involved in, ISS
- SLC15A4 (solute carrier family 15 member 4): involved in, ISS; IEA
- BIRC2 (baculoviral IAP repeat containing 2): involved in, TAS PMID:20888210; IEA

Further genes annotated to more specific terms (9):
- ERBIN (erbb2 interacting protein)
- HSPA1A (heat shock protein family A (Hsp70) member 1A)
- HSPA1B (heat shock protein family A (Hsp70) member 1B)
- NAGK (N-acetylglucosamine kinase)
- PTPN22 (protein tyrosine phosphatase non-receptor type 22)
- SLC15A3 (solute carrier family 15 member 3)
- SLC46A2 (solute carrier family 46 member 2)
- TNFAIP3 (TNF alpha induced protein 3)
- ZNRF4 (zinc and ring finger 4)
